Organism: Homo sapiens
Source: Harmonizome dataset HMDB Metabolites of Enzymes
Set type: metabolite
Association: protein-metabolite associations by manual literature curation
Measurement: association by literature curation

Genes (101):
- AASDH (aminoadipate-semialdehyde dehydrogenase)
- ACAA1 (acetyl-CoA acyltransferase 1)
- ACAA2 (acetyl-CoA acyltransferase 2)
- ACAD10 (acyl-CoA dehydrogenase family member 10)
- ACAD11 (acyl-CoA dehydrogenase family member 11)
- ACAD8 (acyl-CoA dehydrogenase family member 8)
- ACAD9 (acyl-CoA dehydrogenase family member 9)
- ACADL (acyl-CoA dehydrogenase long chain)
- ACADM (acyl-CoA dehydrogenase medium chain)
- ACADS (acyl-CoA dehydrogenase short chain)
- ACADSB (acyl-CoA dehydrogenase short/branched chain)
- ACADVL (acyl-CoA dehydrogenase very long chain)
- ACBD3 (acyl-CoA binding domain containing 3)
- ACBD4 (acyl-CoA binding domain containing 4)
- ACBD5 (acyl-CoA binding domain containing 5)
- ACBD6 (acyl-CoA binding domain containing 6)
- ACBD7 (acyl-CoA binding domain containing 7)
- ACOT1 (acyl-CoA thioesterase 1)
- ACOT11 (acyl-CoA thioesterase 11)
- ACOT2 (acyl-CoA thioesterase 2)
- ACOT4 (acyl-CoA thioesterase 4)
- ACOT7 (acyl-CoA thioesterase 7)
- ACOT8 (acyl-CoA thioesterase 8)
- ACOT9 (acyl-CoA thioesterase 9)
- ACOX1 (acyl-CoA oxidase 1)
- ACOX2 (acyl-CoA oxidase 2)
- ACOX3 (acyl-CoA oxidase 3, pristanoyl)
- ACOXL (acyl-CoA oxidase like)
- ACSBG1 (acyl-CoA synthetase bubblegum family member 1)
- ACSBG2 (acyl-CoA synthetase bubblegum family member 2)
- ACSF2 (acyl-CoA synthetase family member 2)
- ACSF3 (acyl-CoA synthetase family member 3)
- ACSL1 (acyl-CoA synthetase long chain family member 1)
- ACSL3 (acyl-CoA synthetase long chain family member 3)
- ACSL4 (acyl-CoA synthetase long chain family member 4)
- ACSL5 (acyl-CoA synthetase long chain family member 5)
- ACSL6 (acyl-CoA synthetase long chain family member 6)
- ACSM1 (acyl-CoA synthetase medium chain family member 1)
- ACSM2A (acyl-CoA synthetase medium chain family member 2A)
- ACSM2B (acyl-CoA synthetase medium chain family member 2B)
- ACSM3 (acyl-CoA synthetase medium chain family member 3)
- ACSM4 (acyl-CoA synthetase medium chain family member 4)
- ACSM5 (acyl-CoA synthetase medium chain family member 5)
- ACSM6 (acyl-CoA synthetase medium chain family member 6)
- AGPAT1 (1-acylglycerol-3-phosphate O-acyltransferase 1)
- AGPAT2 (1-acylglycerol-3-phosphate O-acyltransferase 2)
- AGPAT3 (1-acylglycerol-3-phosphate O-acyltransferase 3)
- AGPAT4 (1-acylglycerol-3-phosphate O-acyltransferase 4)
- AGPAT5 (1-acylglycerol-3-phosphate O-acyltransferase 5)
- ALDH6A1 (aldehyde dehydrogenase 6 family member A1)
- AWAT1 (acyl-CoA wax alcohol acyltransferase 1)
- AWAT2 (acyl-CoA wax alcohol acyltransferase 2)
- BAAT (bile acid-CoA:amino acid N-acyltransferase)
- BCKDHA (branched chain keto acid dehydrogenase E1 subunit alpha)
- BCKDHB (branched chain keto acid dehydrogenase E1 subunit beta)
- BRD1 (bromodomain containing 1)
- DBI (diazepam binding inhibitor, acyl-CoA binding protein)
- DBT (dihydrolipoamide branched chain transacylase E2)
- DGAT1 (diacylglycerol O-acyltransferase 1)
- DGAT2 (diacylglycerol O-acyltransferase 2)
- DGAT2L6 (diacylglycerol O-acyltransferase 2 like 6)
- ECI2 (enoyl-CoA delta isomerase 2)
- FABP2 (fatty acid binding protein 2)
- FABP3 (fatty acid binding protein 3)
- FAR1 (fatty acyl-CoA reductase 1)
- FAR2 (fatty acyl-CoA reductase 2)
- GCDH (glutaryl-CoA dehydrogenase)
- GLYAT (glycine-N-acyltransferase)
- GLYATL1 (glycine-N-acyltransferase like 1)
- GLYATL2 (glycine-N-acyltransferase like 2)
- GNPAT (glyceronephosphate O-acyltransferase)
- GPAM (glycerol-3-phosphate acyltransferase, mitochondrial)
- GPAT2 (glycerol-3-phosphate acyltransferase 2, mitochondrial)
- GPAT3 (glycerol-3-phosphate acyltransferase 3)
- GPAT4 (glycerol-3-phosphate acyltransferase 4)
- HADHA (hydroxyacyl-CoA dehydrogenase trifunctional multienzyme complex subunit alpha)
- HADHB (hydroxyacyl-CoA dehydrogenase trifunctional multienzyme complex subunit beta)
- IVD (isovaleryl-CoA dehydrogenase)
- LCLAT1 (lysocardiolipin acyltransferase 1)
- LIPC (lipase C, hepatic type)
- LPCAT1 (lysophosphatidylcholine acyltransferase 1)
- LPCAT3 (lysophosphatidylcholine acyltransferase 3)
- LPCAT4 (lysophosphatidylcholine acyltransferase 4)
- MECR (mitochondrial trans-2-enoyl-CoA reductase)
- MOGAT1 (monoacylglycerol O-acyltransferase 1)
- MOGAT2 (monoacylglycerol O-acyltransferase 2)
- MOGAT3 (monoacylglycerol O-acyltransferase 3)
- NUDT7 (nudix hydrolase 7)
- PECR (peroxisomal trans-2-enoyl-CoA reductase)
- PPARA (peroxisome proliferator activated receptor alpha)
- PPARD (peroxisome proliferator activated receptor delta)
- PPARG (peroxisome proliferator activated receptor gamma)
- SCD (stearoyl-CoA desaturase)
- SLC27A1 (solute carrier family 27 member 1)
- SLC27A2 (solute carrier family 27 member 2)
- SLC27A3 (solute carrier family 27 member 3)
- SLC27A4 (solute carrier family 27 member 4)
- SLC27A5 (solute carrier family 27 member 5)
- SOAT1 (sterol O-acyltransferase 1)
- SOAT2 (sterol O-acyltransferase 2)
- TRMO (tRNA methyltransferase O)

Set: 2-Methylhexanoyl-CoA
Link: http://www.hmdb.ca/metabolites/HMDB11660
